# DNA-dependent protein kinase activity

Organism: Sus scrofa
Source: Gene Ontology annotations
Aspect: molecular function
Evidence codes: IEA electronic annotation

DNA dependent catalysis of the reaction: ATP + a protein = ADP + a phosphoprotein.

Genes annotated directly (2):
- ATM (ATM serine/threonine kinase): enables, IEA
- PRKDC (protein kinase, DNA-activated, catalytic subunit): enables, IEA

Identifier: GO:0004677
Parent terms: is a protein serine/threonine kinase activity
